microRNA set: detection of mechanical stimulus involved in sensory perception of pain (GO:0050966)
Species: Rattus norvegicus
Database: miEAA, GO Annotations indirect mature

microRNAs (5):
rno-miR-132-3p rno-miR-139-5p rno-miR-181c-5p rno-miR-199a-5p rno-miR-27a-3p
